SERINC5
Homo sapiens, miEAA, NPInter mature

microRNAs (11):
- hsa-miR-1271-5p
- hsa-miR-130a-3p
- hsa-miR-145-3p
- hsa-miR-16-1-3p
- hsa-miR-23a-3p
- hsa-miR-23b-3p
- hsa-miR-23c
- hsa-miR-338-3p
- hsa-miR-496
- hsa-miR-5195-3p
- hsa-miR-96-3p
